Organism: Mus musculus
Source: Alliance of Genome Resources curated wild-type expression
Aspect: anatomical structure

Genes expressed here (9):
- Sorcs2 (sortilin-related VPS10 domain containing receptor 2): (TS19, RNA in situ) PMID:11165493
- Htr2a (5-hydroxytryptamine (serotonin) receptor 2A): (TS19, immunohistochemistry) PMID:10978843
- Htr2b (5-hydroxytryptamine (serotonin) receptor 2B): (TS19, immunohistochemistry) PMID:10978843
- Gata3 (GATA binding protein 3): (TS19, RNA in situ) PMID:15163631
- App (amyloid beta precursor protein): (TS19, immunohistochemistry) PMID:8207383
- Crim1 (cysteine rich transmembrane BMP regulator 1): (TS19, RNA in situ) PMID:10642437
- Esrrg (estrogen-related receptor gamma): (TS19, RNA in situ) PMID:11025225
- Htr2c (5-hydroxytryptamine (serotonin) receptor 2C): (TS19, immunohistochemistry) PMID:10978843
- Foxa2 (forkhead box A2): (TS19, RNA in situ) PMID:7916661

Structure: myelencephalon floor plate
Identifier: EMAPA:17260
Parent terms: is a floor plate; part of myelencephalon
